Organism: Homo sapiens
Source: Harmonizome dataset GO Biological Process Annotations 2023
Set type: biological process
Association: gene-biological process associations from curated gene annotations
Measurement: association by literature curation

Genes (276):
CEP83, CFAP58, SSX2IP, S1PR2, RAB3IP, BBS9, NUDCD3, FMNL3, RAB8A, HDAC6, RILP, IFT22, ARL13B, B9D1, CILK1, CEP162, PARVB, PHIP, TMEM107, RP2, SCLT1, TEKT5, NTN1, CC2D2A, TOGARAM1,
DISC1, TMEM216, RAP2B, TCTN1, MYLK, BBS5, WHAMM, IFT81, CD2AP, PLA2G3, CDC14A, CEP164, PLK4, TEKT2, SPAG6, ASAP1, MCIDAS, IFT25, CFAP161, S1PR1, INPP5K, TEKT4, ABLIM1, RILPL2, RABL2B,
CFAP298, HYLS1, ARL3, SPEF1, TEKT3, TBC1D31, GBF1, FGD1, WDPCP, CEP126, RAP2C, SEPTIN6, STK26, SPAG16, ATP6V1D, ARFIP2, ARF6, TRAPPC14, DZIP1L, EHD3, TTC8, CFAP263, EMP3, CFAP47, ARL6,
WDR35, VCL, MKKS, SRGAP3, PTPN23, DUSP23, IFT46, FSCN1, DYNC2H1, RHOD, CFAP221, MBD1, RAB17, P2RX7, ALPK1, CPLANE2, IFT70A, CCL21, BBIP1, CDH13, RPGR, INTU, IFT80, ARMC9, IFT140,
SEPTIN7, SPATA13, PCNT, NME8, CIBAR2, FGD3, FXYD5, POC1A, IFT38, TTLL8, DYNLT2B, SDCBP, CIBAR1, IFT54, CFAP43, ACTR2, OFD1, CFAP184, TMEM17, ARHGEF4, VSTM5, IFT57, FGD4, RAPGEF2, PTPRO,
EHD2, NEK1, DNMBP, FHDC1, MAK, NELL1, PARVA, TTC36, EHD1, UBXN10, TXNDC15, PTPDC1, DNM3, MINK1, IFT52, ABLIM2, FOXJ1, IFT172, CARMIL1, ATP6V0D1, CCDC57, IFT27, RAPGEF6, RFX2, KIF27,
CFAP70, TNIK, KIF3B, CPLANE1, CDC14B, NHERF1, PMP22, IFT43, IFT20, RAB1A, PIBF1, ITGB1, DRC2, IFT88, DCDC2, FGD6, FGD5, OCRL, CYFIP1, EZR, CEP89, TTBK2, POC1B, CFAP54, KIF3A,
TMEM237, BBS7, DZIP1, AHI1, IQCB1, ANO6, SHTN1, ARHGEF7, WDR54, RAB8B, RAB23, AIF1L, KIT, CPAP, TTLL3, PIP5K1A, C2CD3, CCNO, RAP2A, STK36, RAP1A, AIF1, BBS4, WDR90, KIAA0586,
TMEM231, FUZ, IFT122, ABLIM3, CEP250, RFX3, CEP290, TTC21B, CCDC28B, IQUB, B9D2, TTC39C, BBS2, ARF4, TMEM250, ABCC4, CEP19, SEPTIN2, MACIR, OPHN1, RAP1B, HOATZ, FLNA, RILPL1, DYNC2I1,
TCTN2, CDC14C, FAM149B1, MTSS1, SNX10, ATAT1, UNC119B, PPP1R9B, P2RY12, EHD4, FNBP1L, TEKT1, CEP131, KIAA0753, IFT56, GSN, FBF1, MRAP, GOLPH3, MKS1, WDR19, GALNT11, ACTN2, ARHGEF6, IFT74,
SNAP29, TMEM67, CCDC88A, TMEM138, KIF24, NOTCH1, MAP4K4, DNAAF1, DMTN, DNAH5, BBS1, TCTN3, FAM161A, NPHP3, DNAI2, FBXW8, AVIL, CEP20, CEP41, RAC1, CCDC66, EMP2, DYNC2I2, CFAP20, EMP1,
ACTR3

Set: plasma membrane bounded cell projection assembly
Link: http://amigo.geneontology.org/amigo/term/GO_0120031
